# 2-acylglycerol O-acyltransferase activity

Organism: Dictyostelium discoideum
Source: Gene Ontology annotations
Aspect: molecular function
Evidence codes: IEA electronic annotation

Catalysis of the reaction: acyl-CoA + 2-acylglycerol = CoA + diacylglycerol.

Genes annotated directly (2):
- dgat1 (diacylglycerol O-acyltransferase 1): enables, IEA
- dgat2 (diacylglycerol O-acyltransferase 2): enables, IEA

Identifier: GO:0003846
Parent terms: is a acylglycerol O-acyltransferase activity
